NONHSAG037241
Homo sapiens, miEAA, NPInter mature

microRNAs (25):
- hsa-miR-125a-3p
- hsa-miR-125b-5p
- hsa-miR-140-3p
- hsa-miR-190a-5p
- hsa-miR-190b-5p
- hsa-miR-217-5p
- hsa-miR-324-3p
- hsa-miR-328-3p
- hsa-miR-329-3p
- hsa-miR-331-3p
- hsa-miR-33a-3p
- hsa-miR-33b-3p
- hsa-miR-342-3p
- hsa-miR-362-5p
- hsa-miR-378a-5p
- hsa-miR-378b
- hsa-miR-378c
- hsa-miR-378d
- hsa-miR-378e
- hsa-miR-378f
- hsa-miR-378h
- hsa-miR-378i
- hsa-miR-382-5p
- hsa-miR-422a
- hsa-miR-4319
